Organism: Canis lupus familiaris
Source: Gene Ontology annotations
Aspect: biological process
Evidence codes: IEA electronic annotation

Genes annotated directly (1):
- LANCL2 (LanC like glutathione S-transferase 2): involved in, IEA

GO term: positive regulation of abscisic acid-activated signaling pathway
Any process that activates or increases the frequency, rate or extent of abscisic acid (ABA) signaling.
Identifier: GO:0009789
Synonyms: positive regulation of abscisic acid mediated signalling; up regulation of abscisic acid mediated signaling; up-regulation of abscisic acid mediated signaling; upregulation of abscisic acid mediated signaling
Parent terms: is a regulation of abscisic acid-activated signaling pathway; is a positive regulation of signal transduction
Regulates: positively regulates abscisic acid-activated signaling pathway
